Organism: Candida albicans SC5314
Source: Gene Ontology annotations
Aspect: molecular function
Evidence codes: IBA biological aspect of ancestor

Genes annotated directly (1):
- CAALFM_C502220CA (polyphosphatase): enables, IBA

Further genes annotated to more specific terms (3):
- CAALFM_C209250WA (uncharacterized protein)
- SIW14 (putative tyrosine protein phosphatase)
- VIP1

GO term: diphosphoinositol-polyphosphate diphosphatase activity
Catalysis of the reaction: diphospho-1D-myo-inositol polyphosphate + H2O = 1D-myo-inositol polyphosphate + phosphate.
Identifier: GO:0008486
Synonyms: diphospho-myo-inositol-polyphosphate diphosphohydrolase activity; diphosphoinositol polyphosphate phosphohydrolase activity; diphosphoinositol-polyphosphate phosphohydrolase activity
Parent terms: is a pyrophosphatase activity
Child terms with annotated genes: inositol diphosphate tetrakisphosphate diphosphatase activity (2); inositol bisdiphosphate tetrakisphosphate diphosphatase activity (2); inositol diphosphate pentakisphosphate diphosphatase activity (1)
